Organism: Homo sapiens
Source: miEAA, NPInter mature

microRNAs (17):
- hsa-miR-1193
- hsa-miR-147a
- hsa-miR-17-3p
- hsa-miR-184
- hsa-miR-1910-5p
- hsa-miR-3134
- hsa-miR-34c-3p
- hsa-miR-4265
- hsa-miR-432-3p
- hsa-miR-4322
- hsa-miR-455-3p
- hsa-miR-485-3p
- hsa-miR-509-3-5p
- hsa-miR-509-3p
- hsa-miR-604
- hsa-miR-644a
- hsa-miR-647

microRNA set: DYNLL1
